pregnanolone sulphate
Homo sapiens, Probes & Drugs

Targets (5):
- GRIN1 (glutamate ionotropic receptor NMDA type subunit 1): cellular pActivity 4.63
- GRIN2C (glutamate ionotropic receptor NMDA type subunit 2C): cellular pActivity 4.92
- GRIN2B (glutamate ionotropic receptor NMDA type subunit 2B): cellular pActivity 4.63
- GRIN2A (glutamate ionotropic receptor NMDA type subunit 2A): cellular pActivity 4.21
- GRIN2D (glutamate ionotropic receptor NMDA type subunit 2D): cellular pActivity 4.85
